Gene list: MP_ABNORMAL_NMDA_MEDIATED_SYNAPTIC_CURRENTS
Species: Mus musculus
Database: MSigDB 2026.2.Mm, Mammalian Phenotype Ontology
Description: change in the measured amplitude, current density or duration of response to stimulation of NMDA receptors
Exact source: MP:0002888

Members (22):
- Cacnb3 (calcium channel, voltage-dependent, beta 3 subunit)
- Clstn1 (calsyntenin 1)
- Dapk1 (death associated protein kinase 1)
- Dlg4 (discs large MAGUK scaffold protein 4)
- Dlgap3 (DLG associated protein 3)
- Eps8 (EGFR pathway substrate 8)
- Fabp7 (fatty acid binding protein 7, brain)
- Fosb (Fos B proto-oncogene, AP-1 transcription factor subunit)
- Grin1 (glutamate receptor, ionotropic, NMDA1 (zeta 1))
- Grin2a (glutamate receptor, ionotropic, NMDA2A (epsilon 1))
- Grin2b (glutamate receptor, ionotropic, NMDA2B (epsilon 2))
- Grin2c (glutamate receptor, ionotropic, NMDA2C (epsilon 3))
- Kif17 (kinesin family member 17)
- Kif3b (kinesin family member 3B)
- Mapk8ip1 (mitogen-activated protein kinase 8 interacting protein 1)
- Mapk8ip2 (mitogen-activated protein kinase 8 interacting protein 2)
- Sardh (sarcosine dehydrogenase)
- Serpine2 (serine (or cysteine) peptidase inhibitor, clade E, member 2)
- Shank3 (SH3 and multiple ankyrin repeat domains 3)
- Slc6a9 (solute carrier family 6 (neurotransmitter transporter, glycine), member 9)
- Tcf4 (transcription factor 4)
- Wasf1 (WASP family, member 1)
